Organism: Rattus norvegicus
Source: Alliance of Genome Resources disease annotations
Evidence codes: IEA electronic annotation

Associated genes (1):
- Reln (reelin): implicated via orthology, IEA based on RELN (Hsa)

Disease: Norman-Roberts syndrome
A lissencephaly that has material basis in homozygous mutation in the gene encoding reelin (RELN) on chromosome 7q22.
Identifier: DOID:0060902
Synonyms: LIS2; lissencephaly 2; lissencephaly 2 (Norman-Roberts type); lissencephaly syndrome, Norman-Roberts type; Norman-Roberts lissencephaly syndrome
Parent terms: is a lissencephaly; is a autosomal recessive disease; is a syndrome
